Charcot-Marie-Tooth disease axonal type 2K
Xenopus laevis, Alliance of Genome Resources disease annotations

A Charcot-Marie-Tooth disease type 2 that has material basis in homozygous or compound heterozygous mutation in the GDAP1 gene on chromosome 8q.

Identifier: DOID:0110167
Synonyms: ARCMT2K; autosomal recessive axonal Charcot-Marie-Tooth disease disease type 2K; autosomal recessive axonal CMT4C4; autosomal recessive Charcot-Marie-Tooth disease with hoarseness; Charcot-Marie-Tooth disease, autosomal dominant, type 2K; Charcot-Marie-Tooth disease, axonal, autosomal recessive, Type 2K
Parent terms: is a Charcot-Marie-Tooth disease type 2; is a autosomal dominant disease; is a autosomal recessive disease
Evidence codes: IEA electronic annotation

Associated genes (3):
- gdap1.L (ganglioside induced differentiation associated protein 1 L homeolog): implicated via orthology, IEA based on GDAP1 (Hsa)
- jph1.L (junctophilin 1 L homeolog): implicated via orthology, IEA based on JPH1 (Hsa)
- jph1.S (junctophilin 1 S homeolog): implicated via orthology, IEA based on JPH1 (Hsa)
